Disease: progressive myoclonus epilepsy 1B
Species: Drosophila melanogaster
Database: Alliance of Genome Resources disease annotations
Description: An Unverricht-Lundborg syndrome that has material basis in homozygous or compound heterozygous mutation in the PRICKLE1 gene on chromosome 12q12.
Identifier: DOID:0111448
Synonyms: Epilepsy, progressive myoclonic 1B; EPM1B; Pme with Ataxia; PRICKLE1-RELATED CONDITION; PRICKLE1-related progressive myoclonic epilepsy with ataxia; PRICKLE1-related progressive myoclonus epilepsy with ataxia
Parent terms: is a autosomal recessive disease; is a Unverricht-Lundborg syndrome; is a Ataxia
Evidence codes: IEA electronic annotation

Associated genes (2):
- pk (prickle): implicated via orthology, IEA based on PRICKLE1 (Hsa), Prickle1 (Mmu)
- esn (espinas): implicated via orthology, IEA based on Prickle1 (Mmu)
